PMC1781924__F1
Homo sapiens, Harmonizome dataset PFOCR Pathway Figure Associations 2023

Thy-1-associated signaling pathways (Pathway Figure Optical Character Recognition, )

Study: PMC1781924
Link: https://pfocr.wikipathways.org/figures/PMC1781924__F1.html
Set type: pathway

Genes (9):
BCL2, STAT3, RHOA, PI3, FYN, THY1, LAT, CILK1, SMAD1
